# release from viral latency

Organism: Bos taurus
Source: Gene Ontology annotations
Aspect: biological process
Evidence codes: IEA electronic annotation

The process by which a virus begins to replicate following a latency replication decision (switch).

Genes annotated directly (1):
- JUN (Jun proto-oncogene, AP-1 transcription factor subunit): involved in, IEA

Identifier: GO:0019046
Parent terms: is a viral process; part of latent virus replication
